Organism: Homo sapiens
Source: miEAA, miRPathDB GO Cellular component mature

microRNAs (15):
- hsa-miR-124-3p
- hsa-miR-135a-5p
- hsa-miR-145-5p
- hsa-miR-155-5p
- hsa-miR-1914-3p
- hsa-miR-205-5p
- hsa-miR-21-5p
- hsa-miR-218-5p
- hsa-miR-221-3p
- hsa-miR-31-5p
- hsa-miR-340-5p
- hsa-miR-34a-5p
- hsa-miR-4787-5p
- hsa-miR-663a
- hsa-miR-92a-3p

microRNA set: ruffle
